Organism: Caenorhabditis elegans
Source: Alliance of Genome Resources curated wild-type expression

Genes expressed here (4):
- mls-2 (Homeobox protein mls-2): (embryo Ce, in situ reporter) PMID:22537498
- inx-13 (Innexin): (Nematoda Life Stage, in situ reporter) PMID:19621339
- inx-5 (Innexin-5): (Nematoda Life Stage, in situ reporter) PMID:19621339
- inx-12 (Innexin-12): (Nematoda Life Stage, in situ reporter) PMID:19621339

Structure: CEPsoDL
Cephalic socket
Identifier: WBbt:0004921
Parent terms: is a CEP socket cell; part of anterior ganglion (post); part of cephalic sensillum dorsal left
